Compounds and their targets, Probes & Drugs
Organism: Homo sapiens

PD183040: GRM5 (cellular pActivity 6.07)
PD181725: GRM5 (cellular pActivity 6.1)
PD181150: GRM5 (cellular pActivity 6.16)
PD180563: GRM5 (cellular pActivity 6.17)
PD181153: GRM5 (cellular pActivity 6.18)
PD218056: GRM5 (cellular pActivity 6.2)
PD180385: GRM5 (cellular pActivity 6.28)
PD178556: GRM5 (cellular pActivity 6.29)
PD181295: GRM5 (cellular pActivity 6.29)
PD227416: GRM5 (cellular pActivity 6.3)
PD181345: GRM5 (cellular pActivity 6.31)
PD180550: GRM5 (cellular pActivity 6.32)
PD181001: GRM5 (cellular pActivity 6.32)
PD182723: GRM5 (cellular pActivity 6.34)
PD218075: GRM5 (cellular pActivity 6.36)
PD179773: GRM5 (cellular pActivity 6.37)
PD228010: GRM5 (cellular pActivity 6.4)
PD226317: GRM5 (cellular pActivity 6.42)
PD181405: GRM5 (cellular pActivity 6.44)
PD186987: GRM5 (cellular pActivity 6.45)
PD182368: GRM5 (cellular pActivity 6.46)
PD182373: GRM5 (cellular pActivity 6.46)
PD230652: GRM5 (cellular pActivity 6.46)
PD180551: GRM5 (cellular pActivity 6.47)
A-841720: GRM5 (cellular pActivity 6.47); GRM1 (allosteric modulator; biochemical pActivity 8.0; cellular pActivity 8.0)
PD179823: GRM5 (cellular pActivity 6.48)
PD181347: GRM5 (cellular pActivity 6.48)
VU6043653: GRM5 (cellular pActivity 6.49)
PD186852: GRM5 (cellular pActivity 6.51)
PD218210: GRM5 (cellular pActivity 6.51)
PD181491: GRM5 (cellular pActivity 6.53)
PD180564: GRM5 (cellular pActivity 6.56)
PD186854: GRM5 (cellular pActivity 6.56)
PD241767: GRM5 (cellular pActivity 6.59)
PD218218: GRM5 (cellular pActivity 6.62)
PD179508: GRM5 (cellular pActivity 6.64)
PD187363: GRM5 (cellular pActivity 6.64)
PD180607: GRM5 (cellular pActivity 6.65)
PD180069: GRM5 (cellular pActivity 6.71)
PD179806: GRM5 (cellular pActivity 6.74)
